Empty follicle syndrome
Homo sapiens, DisGeNET, all sources

UMLS: C1328577
Class: Disease or Syndrome

Score 0.1 to 0.3 (1):
ZP3

Score below 0.1, mostly text-mined (13):
LHCGR, AGRP, CGA, CGB3, HTC2, PLA2G1B, MAPK3, YWHAZ, ARTN, ZP1, CGB5, CGB8, PLB1
